Transcription factor: THAP6 (THAP domain containing 6)
Species: Homo sapiens
Database: ChEA3 tissue library, pancreas
Content: genes co-expressed with the factor in samples of this tissue

Co-expressed genes (300):
POU5F2, SLC4A5, STPG1, SPATA6L, CLLU1, ZNF660, IRAK1BP1, EFCAB5, ZNF44, LHFPL5, OR7A5, CHRM5, ZNF791, FABP2, DMRT1, LRP2BP, MAGI2, OR7D2, RSPH3, NPAP1, REDIC1, ZNF396, IDO2, HEATR4, ZNF382,
GFRAL, ABCC9, ZNF37A, EFCAB6, HTR3B, NSUN4, SCIN, SSBP2, WDR93, FAM186A, DELEC1, MLANA, FADS6, ZNF891, CTD-2554C21.2, HYDIN, C2orf92, TCTN1, ACOXL, CFL1P1, ZNF383, GSG1, ZNF480, STMND1, ZIM2,
CTB-167G5.6, PKNOX1, NMNAT1, CPLX4, HERC2P8, AMD1P4, PDE6A, FAM47E, ZNF619, ZNF19, AK9, DRC9, CHRNB4, TYW5, TPTE2P2, UBE3D, CRYBB2P1, GALK2, FBXL2, ZNF675, RP11-342L8.2, RP11-551L14.4, ZNF280D, HERC2P5, CNPY1,
USP8, OPRM1, AC004076.7, FCAR, SGSM1, ZFP14, AC010287.1, CNKSR3, DET1, TSPAN19, AL596220.1, RP11-347J14.4, AGO3, ASPA, NPHP1, DNAH3, ZNF527, ZNF442, CCDC158, TMEM116, KIF6, EFHC1, GPR155, AC073072.1, RP11-586D19.1,
ZNF347, PRORY, LYRM7, KARS1P3, GGNBP1, RP11-226E21.4, SGK3, ATCAY, NXNL2, PTPN2P1, FAM241A, HYKK, NFX1, AKAP6, NUBPL, CYP20A1, PABPC1P11, ZNF793, EFCAB12, AC090154.1, AC008759.1, POLK, SERPINA10, RP11-504P24.3, ORC4,
LCLAT1, IL12RB1, INSL6, FAM106A, PCDHGA8, AC079753.4, RP11-111M22.2, TIGD1, TMC2, TAS2R18P, RP11-386I23.1, ZNF667, XPNPEP3, SCAI, DNAH6, RP11-597D13.7, ADGRD2, CTD-2206N4.4, ZNF101, CARF, CEP126, CCDC30, CCL16, RP11-484L7.2, MRAP2,
ENPP6, LRRC57, FRRS1L, ZNF225, RP11-574M7.1, MYCBPAP, PLEKHD1, RNF115, ZNF506, HSFY3P, COX18, AL645728.1, GNRHR2, VPS26BP1, PAAF1, DZANK1, SEPTIN7P2, ZNF843, DDHD1, GALNTL5, PLGLB1, ESR2, AC005154.7, TMEM45A, RP11-507M3.1,
RP11-1023L17.1, ZNF490, HSD17B13, RP11-147L13.7, RP11-286N22.8, AMZ1, UOX, DUSP18, ZNF774, IFT38, ANKRD20A3P, CYP8B1, AMER2, METTL6, CHMP1B2P, RP11-254B13.4, PCDHGA6, DNM1P46, RP1L1, RP11-333E13.4, DYDC2, MAPK10, MBD5, AL353662.1, NLRP8,
PUS7L, ZNF716, MLYCD, GLIPR1L2, ZNF234, TSEN2, DAPK2, DCDC1, AP4S1, DNAH7, RP13-580B18.1, FBXL20, TTC16, EIF4E1B, TCF23, KANSL1L, HTRA4, ZNF585B, LDHAL6CP, FBXO24, NT5DC3, RP11-157L3.11, AC073333.1, MPV17L, CFAP97D1,
ABI2, CYP3A43, ZNF556, CYP4F8, KCNJ6, DBT, OPHN1, SAXO2, OR6M1, MTND4P30, AL132640.1, REV3L, SPRYD4, ZNF529, ASB18, STKLD1, GUCY2D, RP5-1198O20.5, ALK, TSPAN10, RP11-115C21.4, SPATA17, TTC39B, VN1R2, GYG2P1,
GOLGA8J, MORC4, RIMS2, EYS, PKD2L2, GLB1L3, ZNF250, SFXN2, PPP5D1P, ZNF674, ZBTB37, KCTD19, KCTD9P4, DMAC2L, ZNF835, ZNF585A, ZC3H8, EIF4E, MTO1, RP11-153M7.3, FRK, ASB3, POU6F2, CA5B, WBP2P1,
CTC-232P5.4, ATP9B, CACNA1D, RP11-344H11.5, TRPM7, AC107081.1, ZNF665, PRDM7, GTF2IP7, ZDHHC15, UNC80, ANGPT4, CYSLTR1, ACBD7, HNRNPA1P40, RPS6KA5, CEACAM22P, LPO, AP002962.1, HYDIN2, GOLGA2P9, RP11-24B13.2, BBIP1, AL365202.1, BLOC1S6
